Organism: Drosophila melanogaster
Source: Gene Ontology annotations
Aspect: biological process
Further genes annotated only to more specific terms: 686
Evidence codes: IBA biological aspect of ancestor; IEA electronic annotation; IMP mutant phenotype

Genes annotated directly (10):
- brat (brain tumor): involved in, IMP PMID:16549393; IMP PMID:29191977
- dac (dachshund): involved in, IMP PMID:16242405
- ey (eyeless): involved in, IMP PMID:18852455
- gcm (glial cells missing): involved in, IMP PMID:16242405
- gcm2 (gcm2): involved in, IMP PMID:16242405
- HGTX (HGTX): involved in, IMP PMID:19232326
- mdlc (midlife crisis): involved in, IMP PMID:24026126
- sli (slit): involved in, IMP PMID:11688564
- SmD3 (Small ribonucleoprotein particle protein SmD3): involved in, IMP PMID:8878684
- unk (unkempt): involved in, IMP PMID:25210733

Genes annotated directly: involved in, IEA (24):
Bili, Cdep, CG34347, CG42788, CG43867, ck, cora, crb, dnr1, esn, ex, Fak, Frmd5, Fur2, hop, Lmpt, Myo10A, Myo28B1, Myo81F, pk, rhea, tld, tok, yrt

Genes annotated directly: involved in, IBA (37):
Acsl, ap, ara, Awh, caup, CG18599, CG4328, D, E5, Egfr, emc, en, Hr51, ind, inv, Kal1, l(1)sc, Lim1, Lim3, lms, Lmx1a, mirr, nerfin-1, nerfin-2, otp,
sc, Sox14, Sox21a, Sox21b, SoxN, wg, Wnt10, Wnt2, Wnt4, Wnt5, Wnt6, wntD

GO term: neuron differentiation
The process in which a relatively unspecialized cell acquires specialized features of a neuron.
Identifier: GO:0030182
Parent terms: is a cell differentiation; part of generation of neurons
Child terms with annotated genes: central nervous system neuron differentiation (10); hair cell differentiation (49); photoreceptor cell differentiation (213); neuron fate commitment (96); neuron development (597); peripheral nervous system neuron differentiation (10); neuroendocrine cell differentiation (6); dopaminergic neuron differentiation (1)
